GO term: spindle microtubule
Species: Mus musculus
Database: Gene Ontology annotations
Description: Any microtubule that is part of a mitotic or meiotic spindle; anchored at one spindle pole.
Identifier: GO:0005876
Parent terms: is a microtubule; part of spindle
Child terms with annotated genes: astral microtubule (11); polar microtubule (5); kinetochore microtubule (16); mitotic spindle microtubule (16)
Aspect: cellular component
Evidence codes: IBA biological aspect of ancestor; IDA direct assay; IEA electronic annotation; ISO sequence orthology; ISS sequence or structural similarity; TAS traceable author statement

Genes annotated directly (25):
- Cenpv (centromere protein V): is active in, IDA PMID:34764261
- Kif11 (kinesin family member 11): colocalizes with, IEA; ISO | is active in, IBA
- Ska3 (spindle and kinetochore associated complex subunit 3): is active in, IBA | located in, ISS; IEA; ISO
- Clasp1 (CLIP associating protein 1): is active in, IBA | located in, ISO
- Ccdc57 (coiled-coil domain containing 57): is active in, IBA | located in, ISS; ISO
- Kifap3 (kinesin-associated protein 3): colocalizes with, IEA; ISO
- Fam161a (family with sequence similarity 161, member A): located in, ISO
- Fam110a (family with sequence similarity 110, member A): located in, IDA PMID:34080749; IEA; ISO
- Septin2 (septin 2): located in, TAS PMID:16371649
- Csnk1d (casein kinase 1, delta): is active in, IBA | located in, ISO
- Birc5 (baculoviral IAP repeat-containing 5): located in, ISS; ISO
- Polb (polymerase (DNA directed), beta): located in, IEA; ISO PMID:15725623
- Aurka (aurora kinase A): colocalizes with, ISO | is active in, IBA
- Tubg1 (tubulin, gamma 1): located in, IDA PMID:14667810; IEA
- Psrc1 (proline/serine-rich coiled-coil 1): colocalizes with, ISS; IBA; IEA; ISO
- Numa1 (nuclear mitotic apparatus protein 1): is active in, IBA | located in, ISS; ISO; IEA
- Tubg2 (tubulin, gamma 2): located in, IDA PMID:14667810; IEA
- Haus2 (HAUS augmin-like complex, subunit 2): located in, IDA PMID:24421324
- Arl3 (ADP-ribosylation factor-like 3): located in, ISS; IEA; ISO
- Kif2a (kinesin family member 2A): colocalizes with, ISS; IEA; ISO
- Kif3a (kinesin family member 3A): colocalizes with, ISO
- Plk1 (polo like kinase 1): colocalizes with, IEA; ISO
- Mtcl1 (microtubule crosslinking factor 1): located in, ISS; ISO
- Bod1 (biorientation of chromosomes in cell division 1): located in, ISO
- Eml3 (echinoderm microtubule associated protein like 3): located in, ISS; IEA; ISO

Genes annotated directly: located in, IEA; ISO (6):
Parp4, Calm2, Cdk1, Capn6, Calm1, Calm3

Genes annotated directly: is active in, IBA (5):
- Aurkb (aurora kinase B)
- Aurkc (aurora kinase C)
- Cep57 (centrosomal protein 57)
- Cep57l1 (centrosomal protein 57-like 1)
- Clasp2 (CLIP associating protein 2)

Genes annotated directly: is active in, IBA | located in, IEA; ISO (6):
Rmdn2 Ttl Rmdn3 Ska1 Ska2 Rmdn1

Further genes annotated to more specific terms (39):
Bbln Ccsap Cenpe Cep295 Chmp1a Chmp1b Chmp2a Chmp2b Chmp3 Chmp4b Chmp4c Chmp5 Chmp6 Chmp7 Cltc Cul3 Dynlt3 Haus1 Haus3 Haus4 Haus5 Haus6 Haus7 Haus8 Hnrnpu
Kif18a Kif18b Klhl21 Klhl22 Kntc1 Map1s Map9 Mapre1 Mapre3 Misp Pafah1b1 Rab11a Tubgcp3 Zw10
